Organism: Rattus norvegicus
Source: Gene Ontology annotations
Aspect: biological process
Evidence codes: IBA biological aspect of ancestor; IDA direct assay; IEA electronic annotation; ISO sequence orthology; ISS sequence or structural similarity

Genes annotated directly (7):
- Atp2b1 (ATPase plasma membrane Ca2+ transporting 1): involved in, ISO
- Atp2b3 (ATPase plasma membrane Ca2+ transporting 3): involved in, ISS; ISO
- Slc24a4 (solute carrier family 24 member 4): involved in, IEA; ISO
- Slc35g1 (solute carrier family 35, member G1): involved in, ISO
- Slc8a1 (solute carrier family 8 member A1): involved in, IBA
- Slc8a2 (solute carrier family 8 member A2): involved in, IDA PMID:17343909; IBA; IEA; ISO
- Slc8a3 (solute carrier family 8 member A3): involved in, IDA PMID:17343909; IBA; IEA

GO term: calcium ion export across plasma membrane
The directed movement of calcium ions from inside of a cell, across the plasma membrane and into the extracellular region.
Identifier: GO:1990034
Synonyms: calcium ion efflux from cell; calcium ion export from cell
Parent terms: is a calcium ion transmembrane transport; is a export across plasma membrane
